Organism: Homo sapiens
Source: ChEA3 tissue library, brain
Content: genes co-expressed with the factor in samples of this tissue

Co-expressed genes (300):
RP11-570J4.2, RP5-947P14.2, FTHL17, ATXN3L, MTND5P20, KRT18P25, USP9YP2, CICP11, SPATA31E1, RP11-301M17.2, RP11-618M23.1, RP11-107C16.2, ZNF971P, CCDC185, AC005588.2, RP11-882I15.1, RPL23AP44, PLEKHG7, TRIM50, RP11-209D20.2, EDDM3CP, DDI1, C8B, RP11-646J21.7, SEMG1,
SDHCP3, MTCYBP3, CALML6, SPIC, RP11-453D21.1, TCP11L2, RP11-744H18.1, RP3-407E4.3, OR4A1P, FABP3P2, RP11-295B17.6, CTD-2342N23.2, NBPF26, SIGLECL1, ZNF439, CTD-2272D18.2, CYCSP51, SETP15, ARHGAP19, NLRP2, FAM8A6P, GHRHR, CEACAMP6, COX6B1P5, OR7E89P,
RP11-521C10.1, TMEM39A, PRKY, MTND4P25, RP11-577N1.2, RP4-604G5.3, CLUHP10, MTND6P18, RP1-145M24.1, RP5-874C20.7, IKBKE, MYF6, AC010240.2, VN1R2, NLRP2B, KHDC3L, MTND5P2, CEP162, AC019070.1, SNRPGP1, AC096949.1, RP11-640B6.1, NFIA, SLC26A1, CTC-325H20.7,
GGNBP1, CUZD1, OR7E12P, CYCSP34, DHFRP1, HMGB1P19, NEK1, RP11-453E17.3, RP11-447G11.1, ACOT6, PHIP, CPSF3, MTCO2P27, BNIP3L, CEP95, RP11-59H7.1, MIX23P5, RP11-8L18.3, C9orf72, CTD-2182N23.1, CH17-258A22.4, QRICH1, TOB1, CPNE1, SRSF3,
STMN1, WTAP, KDM6A, RPS26P21, RDH16, PUDPP2, FANCI, RP11-14I2.2, CTD-2554C21.2, RIMKLB, RP11-744O11.2, CRHR2, DCLRE1C, RBBP6, CCDC78, NFIB, OR7C2, OR7E128P, RP11-160C18.2, TECRL, RP11-15E18.5, RP11-572P18.1, CTD-2301A4.3, GNAI3, ZNF292,
RP11-389C8.1, EIF4EP1, ZMAT1, SLC2A3P1, SLC5A1, ZMYM5, DDX5, EEF1B2P1, IRF2BP2, RP11-109M19.4, RRM1, MTND5P31, KCTD6, DMTF1, SAR1A, ENKUR, RIBC2, ADAMTS9, CCNT2, GLG1, RFX3, RPL7AP11, ERCC8, TCF4, ZNF562,
TRIM26, ZNF432, H3-3B, CTD-2046J7.1, RAB33B, TBCEL, BCL11B, OR5D17P, RALGAPA1P1, APOL4, AC000374.1, RP3-415N12.1, HMGB1, IL20RB, RP4-635E18.9, MAMLD1, CDC23, SSBP2, RGL4, ST6GAL2, RP11-212F11.1, CREB5, MIER1, FCGR3B, RP1-76C18.1,
DOCK11, PTPRG, CNOT2, C1orf56, THUMPD1, LDHAL6CP, PLIN2, HSPE1-MOB4, POGZ, RPS15AP32, N4BP2L2, PDIK1L, TMEM209, RBM4, MSL1, SCML1, RP11-232L2.1, SLC22A25, TP53BP1, RP11-673C5.1, RP11-460G11.2, ZNF514, ZNF286A, XRRA1, PUM2,
NAA25, MMP8, FAM110C, CASP8AP2, BRD10, PRAC1, ZNF75D, ZNF518B, H1-8, ARRDC3, FASTKD1, TUBA1A, GLYATL1, OSGEPL1, CHD9, ZNF471, TPM3P7, FNBP1L, BCL11A, ABCB7, TEX35, EXOC4, IGFL4, HAUS3, TRAPPC8,
PSMA2, LPAR6, RP11-458D21.5, RP11-252A24.2, DYNLT3P2, ASCC1, MTF2, CPNE8, ZUP1, RP11-74M13.4, ARID1B, RP3-363L9.1, GSTP1, THRAP3, RSL24D1P6, THOC2, CDCA7, KLF17P1, ZNF207, SBNO1, DDX3Y, EIF4E, GTSF1, SGPL1, UBA3,
SMYD3, SRGAP2, SLC25A27, NEUROD6, FAM111A, PFN1P12, ANKRD10, CCDC15, RP11-402K9.1, EFCAB3, SLC35F1, KRT18P40, RPL21P44, RP11-124L9.1, ZNF214, CSRP2, WEE1, SLC6A20, RP11-244H3.4, AIM2, ENPP7P14, MCF2, NUP107, LANCL3, DERL2,
EXOSC2, RAD52, ZNF136, CNTNAP2, EIF3E, ARID4A, COPB1, SULT1A4, NUP43, RP11-226E21.4, KMT2E, PRUNE1, ING3, PSMB5, TBX4, ACSM2A, EPPIN, RP11-57B24.2, STON2, SARS2, MORN5, ZFP82, DRD5P2, ASB8, XPO1

Transcription factor: ZNF311 (zinc finger protein 311)
